lin-42 (PAS domain-containing protein;Period protein homolog lin-42)
Caenorhabditis elegans, TFLink, small- and large-scale evidence

Targets (743):
sre-43, srh-271, clec-255, gpa-16, pax-3, sqt-2, pry-1, gst-21, ift-20, nspc-17, unc-122, unk-1, scrm-2, dnj-20, oac-43, nbet-1, nas-19, rpl-11.2, aakg-3, slc-17.3, acs-15, plr-1, nduf-9, lec-9, sri-9,
lron-13, gpa-11, kreg-1, srz-38, zipt-17, lin-49, rpl-31, soap-1, srbc-38, pdi-3, nstp-5, cox-6A, ins-20, srbc-83, str-174, ssp-10, hgap-2, tbc-8, inx-6, attf-4, atad-3, ari-1.2, egrh-3, kel-3, twk-33,
csnk-1, rbpl-1, fbxa-3, ttr-5, math-24, jac-1, ttr-37, aagr-2, spv-1, dnc-1, klo-2, dod-6, srh-239, tag-229, pgph-2, haly-1, tim-1, srh-169, vps-16, alh-3, fbxb-68, lec-1, tbc-16, pat-12, gnrr-3,
fkh-9, enu-3.1, sru-6, gpx-3, oac-7, ubc-1, pho-4, rps-15A, frpr-12, got-2.1, tsen-34, clec-204, ubql-1, nhr-88, ets-7, sri-72, srd-68, dus-2, abts-3, cyk-4, lntl-1, phf-32, clec-149, pitr-2, aak-1,
sra-33, endu-1, dhhc-10, srh-195, erfa-1, srg-11, hum-2, trpp-11, gcy-12, acr-19, spr-5, ogt-1, cyp-13A2, wrb-1, srh-98, gars-1, syp-6, zfp-2, tin-10, fkb-2, cyp-34A6, fbxc-36, clec-151, ogdh-1, vpat-1,
kel-1, txt-13, eri-12, pha-1, tlk-1, sre-32, sdn-1, rsd-2, scl-25, srh-298, srab-17, tba-2, maph-1.2, tsen-54, abu-15, twk-23, eif-2A, par-4, egl-6, bli-4, irld-60, pept-1, cdh-3, nhr-123, cyp-37B1,
srx-121, srt-37, clec-160, aex-5, srh-2, nrde-2, eor-1, ttr-58, flp-4, lido-5, cah-4, cnt-2, fbxc-27, col-179, rsy-1, nhr-185, cyc-1, fbxc-18, nhr-54, eif-2Bbeta, cox-15, gbf-1, ubxn-2, frpr-5, eef-1A.1,
gpd-3, lips-6, srt-12, fbxb-6, acy-1, unc-18, acr-12, best-22, pri-1, pals-2, tba-4, nhr-6, che-11, abf-1, vit-3, fip-5, srj-50, col-13, tln-1, asic-2, ptr-15, kbp-3, slc-17.4, gst-29, str-143,
srh-177, npp-19, pfd-2, srw-41, str-206, nkcc-1, ceeh-1, taap-1, rei-2, srh-41, deb-1, prk-1, marc-3, gtf-2H5, noca-1, fbxb-21, srg-56, xrn-1, tcl-2, bcl-11, nprt-1, hlh-34, nurf-1, act-3, ubc-17,
sptl-1, pro-1, ssp-31, oac-35, dapk-1, mak-1, gcy-35, col-149, crb-3, srx-122, osm-9, ugt-7, mlcd-1, dpf-5, irk-3, fbxa-120, str-244, tent-5, clec-87, fem-3, pph-2, sec-3, klp-7, thn-1, hpo-8,
lido-6, nas-33, mpz-1, dbn-1, tyra-3, trpa-1, coa-1, smg-2, del-3, cutl-21, unc-7, ceh-81, xbx-4, col-71, unc-52, mlk-1, chpf-2, fbxb-3, farl-11, glct-6, srh-115, serp-1.2, hrdl-1, gld-2, srw-4,
clec-112, lgc-27, paqr-2, unc-44, srh-123, gpx-7, ugt-14, egl-9, tag-273, srx-39, tcer-1, clec-256, grl-31, eif-3.J, ugt-16, act-1, daf-3, lit-1, math-20, srsx-19, srt-55, fkb-3, bmk-1, sdz-9, ifd-2,
gba-3, lin-35, srg-1, hgap-1, ubr-5, slcf-1, slx-1, ugt-36, nlp-23, npr-25, clec-75, mtpn-1, gba-1, mig-22, art-1, srgp-1, nlp-60, eef-2, sri-38, pals-15, rpl-7, hal-3, str-205, mek-5, cyp-31A3,
twk-43, tth-1, itsn-1, srsx-2, nsun-5, osta-3, lgc-39, scav-4, mafr-1, dpy-14, srr-8, srbc-10, asah-1, atp-4, jmjd-5, srsx-31, timm-17B.1, mbd-2, fem-1, smc-4, dlg-1, nprl-2, hpo-26, spp-6, crls-1,
elo-3, ctc-2, flp-2, ccdc-47, sre-38, glb-26, riok-2, grl-24, nlp-76, mrps-17, mtss-1, nlp-7, stc-1, srt-20, exc-12, rab-11.1, idhg-1, pck-2, snap-29, acl-2, srh-22, rsa-2, dhhc-12, egl-44, mogs-1,
klc-2, fce-1, zmp-2, shw-1, qui-1, cutl-12, ccm-3, meg-3, cdr-4, pisy-1, grd-13, bgnt-1.3, cox-11, cox-17, dpy-22, haf-6, rps-20, nlp-46, pha-4, aexr-1, arch-1, vps-60, ugt-27, trpa-2, smc-5,
mrpl-35, oac-4, tir-1, frm-8, eif-2beta, lst-2, mrpl-13, shc-2, srsx-14, str-3, vps-15, mrpl-4, ubh-3, fubl-1, praf-3, gcp-2.2, rnp-3, toh-1, cisd-1, nduf-7, ins-2, ser-5, pqn-21, wdr-12, gcs-1,
pho-12, rnr-1, fkh-8, madf-5, gst-30, hgrs-1, tbc-14, srh-299, cest-2.2, strm-1, asp-1, vab-10, ire-1, egl-19, lin-29, eif-3.B, exoc-7, grd-4, tag-18, gpdh-2, unc-64, frpr-1, cogc-3, sdz-18, cdk-5,
dsh-1, mdt-8, acr-10, daf-16, rlbp-1, hira-1, pitr-1, rga-4, gap-2, xbx-6, ubxn-6, atm-1, vamp-7, cdf-1, zyg-1, cyp-35B3, hphd-1, rsks-1, dos-2, sto-4, svh-1, clec-53, pqn-22, irld-11, lgc-15,
pvf-1, srbc-70, str-25, dsc-1, str-255, uaf-1, cutl-6, srxa-16, gadr-3, gly-9, cls-3, mei-2, fbxa-210, cogc-4, lpr-6, FKBP-2, fbxb-59, wrt-10, duo-3, ttr-35, sra-13, nstp-7, frl-1, rib-1, ajm-1,
tsp-20, mec-7, thoc-1, rab-8, sec-24.2, tag-65, rtcb-1, mrpl-12, vgln-1, oat-1, col-17, snx-3, nra-4, cyld-1, ugt-48, sre-12, C51G7.5, viro-2, acaa-2, itx-1, orc-5, bre-4, blos-2, str-227, scl-11,
rpb-8, natc-1, srh-112, sqst-4, mau-8, chd-3, rdl-1, mrpl-21, scrm-6, nhx-4, hsp-1, mig-1, unc-2, spp-2, emb-4, cku-80, nhr-145, unc-34, fln-1, spg-20, vav-1, ubh-4, dpy-20, mrpl-18, epg-7,
lin-2, aly-3, mct-6, srx-5, sfxn-1.3, dhhc-14, prhg-1, ptrn-1, srb-2, dip-2, arrd-15, popl-4, sel-8, unc-62, ttc-17, acr-17, rsp-8, dyrb-1, fbxc-24, mca-2, sir-2.2, anmt-3, gon-4, dnj-3, cup-4,
pnp-1, pigm-1, srj-32, zig-12, inx-2, unc-115, oac-9, fog-1, metl-2, acdh-3, dab-1, mtm-6, dlk-1, spe-21, gln-3, clec-89, arrd-13, trpl-2, gmd-2, imb-3, srz-12, fip-2, srh-167, aagr-4, bli-1,
pmk-3, irld-47, algn-6, nmur-1, chil-5, sqst-5, srh-116, bath-20, cht-3, frpr-6, srh-61, his-71, tag-30, tofu-5, acr-23, spsb-1, ceh-5, rpia-1, rgs-7, sru-26, erl-1, vps-54, srm-1, ech-5, ubc-15,
coa-4, nova-1, pigu-1, frm-1, epg-3, drp-1, pyc-1, rpl-10L, ent-5, hsp-60, str-148, str-85, rege-1, ttx-1, puf-12, scl-10, cyp-23A1, unc-119, srw-34, trak-1, tag-329, tsp-1, fog-2, shk-1, sam-4,
end-1, coh-3, asp-9, brap-2, ego-1, rab-28, wah-1, npp-25, eif-1.A, coq-4, let-383, dac-1, col-12, baz-2, mrpl-2, unc-49, obr-4, hpl-1, hrg-3, decr-1.1, abhd-5.1, grd-15, osm-7, arrd-18, msh-6,
prx-12, ctsa-1.2, sptf-3, cpb-2, vab-3, czw-1, pas-7, oxy-4, sma-9, bcmo-2, pho-1, rin-1, try-6, smg-9, fath-1, tsfm-1, uba-5, dsb-2, twk-13, fbxc-19, mlt-7, gpa-17, exc-5, ints-7, pkn-1,
tatn-1, met-1, tyms-1, crh-1, unc-94, col-48, eif-3.D, srw-107, fbxa-108, hpl-2, klp-17, ilys-1, glb-21, srz-54, gad-1, ins-13, fbxb-61, lon-1, prdx-6, dot-1.3, rpl-10a, elo-8, hum-6, fbxa-201, daf-2,
ceh-8, unc-31, fbxa-144, ugt-66, unc-13, gcy-21, mrpl-20, tomm-20, ztf-23, srh-234, basl-1, ccr-4, sop-3, cav-1, ift-43, srh-119, dpy-13, lin-42
